GO term: sulfiredoxin activity
Species: Danio rerio
Database: Gene Ontology annotations
Description: Catalysis of the reaction: peroxiredoxin-(S-hydroxy-S-oxocysteine) + ATP + 2 R-SH = peroxiredoxin-(S-hydroxycysteine) + ADP + phosphate + R-S-S-R.
Identifier: GO:0032542
Synonyms: peroxiredoxin-(S-hydroxy-S-oxocysteine) reductase activity; sulphiredoxin activity
Parent terms: is a antioxidant activity; is a oxidoreductase activity, acting on a sulfur group of donors
Aspect: molecular function
Evidence codes: IEA electronic annotation

Genes annotated directly (1):
- srxn1 (sulfiredoxin 1 homolog (S. cerevisiae)): enables, IEA
